nitrogen compound transport (GO:0071705)
Danio rerio, FishEnrichr library GO Biological Process 2018

Set type: genes annotated to a Gene Ontology biological process

Genes (10):
aqp1a, nherf1a, rhag, rhbg, rhcgb, rhcgl1, slc12a2, slc3a1, slc6a6a, slc6a6b
